Spastic Tetraparesis
Homo sapiens, Harmonizome dataset DisGeNET Gene-Disease Associations

Spastic weakness affecting all four limbs. (Human Phenotype Ontology, HP_0001285)

Link: https://www.disgenet.org/browser/0/1/0/C0575059
Set type: disease
Association: gene-disease associations curated from genetic association studies
Measurement: genetic association by data aggregation from genome-wide association and other genetic association studies

Genes (50):
- ERLIN2 (ER lipid raft associated 2)
- ITM2B (integral membrane protein 2B)
- PRUNE1 (prune exopolyphosphatase 1)
- ABCD1 (ATP binding cassette subfamily D member 1)
- MECP2 (methyl-CpG binding protein 2)
- PNP (purine nucleoside phosphorylase)
- FA2H (fatty acid 2-hydroxylase)
- PCYT2 (phosphate cytidylyltransferase 2, ethanolamine)
- KCNJ6 (potassium inwardly rectifying channel subfamily J member 6)
- ALS2 (alsin Rho guanine nucleotide exchange factor ALS2)
- SDHB (succinate dehydrogenase complex iron sulfur subunit B)
- MFSD2A (MFSD2 lysolipid transporter A, lysophospholipid)
- LIPT2 (lipoyl(octanoyl) transferase 2)
- COA8 (cytochrome c oxidase assembly factor 8)
- ADAR (adenosine deaminase RNA specific)
- LYRM7 (LYR motif containing 7)
- LIPT1 (lipoyltransferase 1)
- PRDM8 (PR/SET domain 8)
- ATP6V1A (ATPase H+ transporting V1 subunit A)
- EARS2 (glutamyl-tRNA synthetase 2, mitochondrial)
- SDHD (succinate dehydrogenase complex subunit D)
- PSEN1 (presenilin 1)
- CYP27A1 (cytochrome P450 family 27 subfamily A member 1)
- AUH (AU RNA binding methylglutaconyl-CoA hydratase)
- TRAPPC4 (trafficking protein particle complex subunit 4)
- TBCE (tubulin folding cofactor E)
- MT-ATP6 (mitochondrially encoded ATP synthase 6)
- SDHAF1 (succinate dehydrogenase complex assembly factor 1)
- GM2A (ganglioside GM2 activator)
- IFIH1 (interferon induced with helicase C domain 1)
- L2HGDH (L-2-hydroxyglutarate dehydrogenase)
- EXOSC8 (exosome component 8)
- PSAP (prosaposin)
- PRPS1 (phosphoribosyl pyrophosphate synthetase 1)
- PAFAH1B1 (platelet activating factor acetylhydrolase 1b regulatory subunit 1)
- SLC18A2 (solute carrier family 18 member A2)
- KCNQ2 (potassium voltage-gated channel subfamily Q member 2)
- MOCS1 (molybdenum cofactor synthesis 1)
- NUP62 (nucleoporin 62)
- REEP1 (receptor accessory protein 1)
- AIMP2 (aminoacyl tRNA synthetase complex interacting multifunctional protein 2)
- DNER (delta/notch like EGF repeat containing)
- POLR3A (RNA polymerase III subunit A)
- SLC35A2 (solute carrier family 35 member A2)
- PSAT1 (phosphoserine aminotransferase 1)
- STAMBP (STAM binding protein)
- EIF2S3 (eukaryotic translation initiation factor 2 subunit gamma)
- GSS (glutathione synthetase)
- WDR62 (WD repeat domain 62)
- SDHA (succinate dehydrogenase complex flavoprotein subunit A)
